mitochondrial inner membrane peptidase complex
Rattus norvegicus, Gene Ontology annotations

Protease complex of the mitochondrial inner membrane, consisting of at least two subunits, involved in processing of both nuclear- and mitochondrially-encoded proteins targeted to the intermembrane space.

Identifier: GO:0042720
Synonyms: mitochondrion inner membrane peptidase complex
Parent terms: is a inner mitochondrial membrane protein complex; is a serine-type endopeptidase complex
Aspect: cellular component
Evidence codes: IBA biological aspect of ancestor; IEA electronic annotation; ISO sequence orthology

Genes annotated directly (2):
- Immp2l (inner mitochondrial membrane peptidase subunit 2): part of, IEA; ISO
- Immp1l (inner mitochondrial membrane peptidase subunit 1): part of, IBA
